# PMC10037107-JEM 20221755 TableS6.docx-0-IL4-p D419G-STAT6 Targets In Jurkats 3 STAT6

Organism: Homo sapiens
Source: Enrichr library Rummagene transcription factors
Set type: gene sets mined from supplementary tables of open-access papers
Resource: https://rummagene.com/

Genes (59):
TBC1D10C, CNN2, SH3TC1, SIX6, E2F2, DDIT4, HES1, CD82, NAA16, RESF1, FAM53B, CHRNA3, RGS14, BAHCC1, PIK3C2B, DTX1, LAT, SLC5A3, CBFA2T3, ATP9A, TUBGCP6, LIME1, PMEPA1, NKD2, USP20,
TMC8, TPST2, ADCYAP1, GRAMD4, RASGRP2, LENG8, SIT1, STAT5A, OSBPL7, CHPF2, MIGA2, SMIM3, CLK1, DOK2, RHOU, ID3, PI16, TGIF2, SEMA7A, ARHGAP9, VAMP1, NLRC3, RAP1GAP2, AEBP1, RAP1GAP,
TRIM24, CDKN2D, HDAC7, SOX11, PTCH1, NECTIN1, NOTCH3, RORC, IQGAP3

Study: PMC10037107
